Disease: Li-Fraumeni syndrome
Species: Xenopus tropicalis
Database: Alliance of Genome Resources disease annotations
Description: A syndrome characterized by autosomal dominant inheritance of increased risk of developing several types of cancer, including breast cancer, osteosarcomata and soft tissue sarcomata.
Identifier: DOID:3012
Synonyms: LFS; Li-Fraumeni familiar cancer susceptibility syndrome; sarcoma, breast, leukaemia and adrenal gland syndrome; sarcoma, breast, leukemia, and adrenal gland (SBLA) syndrome; sarcoma family syndrome of Li and Fraumeni; SBLA syndrome
Parent terms: is a autosomal dominant disease; is a Hereditary Neoplastic Syndromes; is a DNA Repair-Deficiency Disorders
Child terms with annotated genes: Li-Fraumeni syndrome 1 (1); Li-Fraumeni syndrome 2 (1)
Evidence codes: IEA electronic annotation

Associated genes (1):
- tp53 (tumor protein p53): implicated via orthology, IEA based on TP53 (Hsa), tp53 (Dre)

Further genes annotated to more specific terms (1):
- chek2 (checkpoint kinase 2)
